filopodium assembly
Gallus gallus, Gene Ontology annotations

The assembly of a filopodium, a thin, stiff protrusion extended by the leading edge of a motile cell such as a crawling fibroblast or amoeba, or an axonal growth cone.

Identifier: GO:0046847
Parent terms: is a plasma membrane bounded cell projection assembly
Aspect: biological process
Evidence codes: IBA biological aspect of ancestor; IDA direct assay; IEA electronic annotation; ISS sequence or structural similarity

Genes annotated directly (5):
- AGRN (agrin): involved in, IDA (occurs in sympathetic neuron) PMID:16364653; IDA (occurs in neuron projection; part of retinal ganglion cell) PMID:19139104; ISS
- CDC42 (cell division cycle 42): involved in, ISS
- FGD3 (FYVE, RhoGEF and PH domain containing 3): involved in, IBA
- FGD4 (FYVE, RhoGEF and PH domain containing 4): involved in, IBA
- SPATA13 (spermatogenesis associated 13): involved in, IBA; IEA

Genes annotated directly: involved in, IEA (7):
- EZR (ezrin)
- SRGAP2 (SLIT-ROBO Rho GTPase activating protein 2)
- S1PR2 (sphingosine-1-phosphate receptor 2)
- VSTM5 (V-set and transmembrane domain containing 5)
- RAB17 (RAB17, member RAS oncogene family)
- PPP1R19B (protein phosphatase 1 regulatory subunit 19B)
- BAIAP2 (BAI1 associated protein 2)
